Organism: Homo sapiens
Source: Rat Genome Database disease ontology annotations
Evidence codes: IAGP association of genotype and phenotype

Genes annotated directly (1):
- UBE3C (ubiquitin protein ligase E3C): IAGP from ClinVar; IAGP from OMIM; IAGP from ClinVar PMID:25741868

Disease: NEURODEVELOPMENTAL DISORDER WITH ABSENT SPEECH AND MOVEMENT AND BEHAVIORAL ABNORMALITIES
This disease is an autosomal recessive disorder characterized by global developmental delay and severely impaired intellectual development with aggressive behavior. Mild dysmorphic features and hypodontia are also present.
Identifier: DOID:9006574
Synonyms: NEDSM; UBE3C-RELATED DISORDER
Parent terms: is a dystonia; is a Neurodevelopmental Disorders; is a speech disorder
